# positive regulation of fatty acid oxidation (GO:0046321)

Organism: Homo sapiens
Source: miEAA, GO Annotations indirect mature

microRNAs (136):
- hsa-miR-644a
- hsa-miR-4668-5p
- hsa-miR-608
- hsa-miR-3153
- hsa-miR-34a-5p
- hsa-miR-9-3p
- hsa-miR-6877-3p
- hsa-miR-5692a
- hsa-miR-5584-5p
- hsa-miR-5590-5p
- hsa-miR-485-5p
- hsa-miR-6788-5p
- hsa-miR-3124-3p
- hsa-miR-425-3p
- hsa-miR-6766-5p
- hsa-miR-6739-5p
- hsa-miR-642a-5p
- hsa-miR-19a-3p
- hsa-miR-3688-5p
- hsa-miR-30c-1-3p
- hsa-miR-190a-3p
- hsa-miR-19b-3p
- hsa-miR-1249-5p
- hsa-miR-519c-3p
- hsa-miR-638
- hsa-miR-4776-3p
- hsa-miR-8085
- hsa-miR-196b-5p
- hsa-miR-3941
- hsa-miR-6731-5p
- hsa-miR-5011-5p
- hsa-miR-4764-5p
- hsa-miR-4311
- hsa-miR-130b-5p
- hsa-let-7b-5p
- hsa-miR-5701
- hsa-miR-8064
- hsa-miR-665
- hsa-miR-335-3p
- hsa-miR-6083
- hsa-miR-373-5p
- hsa-miR-4747-5p
- hsa-miR-6797-5p
- hsa-miR-8485
- hsa-miR-4789-3p
- hsa-miR-3918
- hsa-miR-1265
- hsa-miR-329-3p
- hsa-miR-378a-5p
- hsa-miR-30c-2-3p
- hsa-miR-4755-3p
- hsa-miR-22-3p
- hsa-miR-519d-3p
- hsa-miR-9500
- hsa-miR-3911
- hsa-miR-362-3p
- hsa-miR-3154
- hsa-miR-23a-3p
- hsa-miR-671-5p
- hsa-miR-7853-5p
- hsa-miR-4662b
- hsa-miR-4647
- hsa-miR-1233-5p
- hsa-miR-196b-3p
- hsa-miR-372-5p
- hsa-miR-371a-5p
- hsa-miR-6778-5p
- hsa-miR-2052
- hsa-miR-4777-3p
- hsa-miR-6089
- hsa-miR-6757-5p
- hsa-miR-105-5p
- hsa-miR-129-5p
- hsa-miR-4469
- hsa-miR-224-3p
- hsa-miR-19b-2-5p
- hsa-miR-130b-3p
- hsa-miR-124-3p
- hsa-miR-6887-3p
- hsa-miR-19b-1-5p
- hsa-miR-4524b-3p
- hsa-miR-19a-5p
- hsa-miR-6079
- hsa-miR-147a
- hsa-miR-130a-3p
- hsa-miR-1305
- hsa-miR-371b-5p
- hsa-miR-6892-3p
- hsa-miR-26b-5p
- hsa-miR-4779
- hsa-miR-335-5p
- hsa-miR-2276-5p
- hsa-miR-369-5p
- hsa-miR-548d-5p
- hsa-miR-21-5p
- hsa-miR-32-3p
- hsa-miR-5585-3p
- hsa-miR-616-5p
- hsa-miR-6756-5p
- hsa-miR-5196-5p
- hsa-miR-522-3p
- hsa-miR-4775
- hsa-miR-141-3p
- hsa-miR-6851-5p
- hsa-miR-10b-5p
- hsa-miR-654-3p
- hsa-miR-3127-5p
- hsa-miR-1972
- hsa-miR-98-5p
- hsa-miR-20a-3p
- hsa-miR-485-3p
- hsa-miR-6733-5p
- hsa-miR-603
- hsa-miR-4659b-5p
- hsa-miR-607
- hsa-miR-593-5p
- hsa-miR-3689d
- hsa-miR-3671
- hsa-miR-891a-3p
- hsa-miR-421
- hsa-miR-27a-5p
- hsa-miR-33a-5p
- hsa-miR-7515
- hsa-miR-6728-3p
- hsa-miR-4426
- hsa-miR-4524a-3p
- hsa-miR-4699-5p
- hsa-miR-6828-5p
- hsa-miR-4753-3p
- hsa-miR-9-5p
- hsa-miR-6878-5p
- hsa-miR-5006-5p
- hsa-miR-6819-3p
- hsa-miR-4659a-5p
- hsa-miR-4651
- hsa-miR-1277-5p
